Organism: Homo sapiens
Source: Harmonizome dataset Pathway Commons Protein-Protein Interactions
Set type: interacting protein
Association: protein-protein associations from low-throughput or high-throughput protein-protein interaction data
Measurement: association by data aggregation

Genes (61):
ARHGAP35 ARID1A ARNT2 ATF7 BCL11A BCL6 CACNA1A CSMD1 DDX6 DNAH9 DROSHA E2F3 EBF1 EHMT1 EIF2AK3 EIF4ENIF1 ELF1 EPHB6 ERCC5 HDAC4 HDAC5 HDAC9 HELZ2 HNF1A HSF4
IDI2 KDM2A KIF13B KMT2B LPAR2 LPAR4 LSM1 MAPK8IP3 MED23 MTMR6 NCOR2 NKRF OLA1 OSBPL1A PARP12 PCDH9 PLPP3 POU2F3 PPARGC1A SAE1 SENP7 SIN3A SMO SPEN SPTLC2
TBL1XR1 TNFRSF8 TRAF3IP3 TRIB3 UTP6 WDR35 WNK4 WNT16 YY1 ZMYND8 ZNF443

Set: PANX3
pannexin 3. The protein encoded by this gene belongs to the innexin family. Innexin family members are known to be the structural components of gap junctions. [provided by RefSeq, Jul 2008] (NCBI Entrez Gene Database, 116337)
Link: http://www.ncbi.nlm.nih.gov/gene/116337
